GO term: epithelial tube morphogenesis
Species: Drosophila melanogaster
Database: Gene Ontology annotations
Description: The process in which the anatomical structures of a tube are generated and organized from an epithelium. Epithelial tubes transport gases, liquids and cells from one site to another and form the basic structure of many organs and tissues, with tube shape and organization varying from the single-celled excretory organ in Caenorhabditis elegans to the branching trees of the mammalian kidney and insect tracheal system.
Identifier: GO:0060562
Parent terms: is a morphogenesis of an epithelium; is a tube morphogenesis
Child terms with annotated genes: embryonic heart tube morphogenesis (4); branching morphogenesis of an epithelial tube (62); renal tubule morphogenesis (43); epithelial tube formation (10)
Aspect: biological process
Evidence codes: IEA electronic annotation; IMP mutant phenotype; ISS sequence or structural similarity

Genes annotated directly (2):
- CG17211 (uncharacterized protein): involved in, ISS
- tnc (tenectin): involved in, IMP PMID:22876194

Genes annotated directly: involved in, IEA (7):
- esg (escargot)
- scrt (scratch)
- Kah (Kahuli)
- sna (snail)
- CG12605 (uncharacterized protein)
- crb (crumbs)
- wor (worniu)

Further genes annotated to more specific terms (105):
- mmy (mummy)
- Mkp3 (Mitogen-activated protein kinase phosphatase 3)
- foi (fear-of-intimacy)
- Vha100-1 (Vacuolar H[+] ATPase 100kD subunit 1)
- bs (blistered)
- zip (zipper)
- rho (rhomboid)
- ase (asense)
- l(1)sc (lethal of scute)
- Ptp10D (Protein tyrosine phosphatase 10D)
- Mmp2 (Matrix metalloproteinase 2)
- Egfr (Epidermal growth factor receptor)
- fand (fandango)
- vkg (viking)
- noc (no ocelli)
- VhaPPA1-1 (Vacuolar H[+] ATPase PPA1 subunit 1)
- ago (archipelago)
- Slik (Sterile20-like kinase)
- Cds (CDP-diacylglycerol synthase)
- ac (achaete)
- S (Star)
- dmt (dalmatian)
- mTor (mechanistic Target of rapamycin)
- barr (barren)
- heca (headcase)
- gammaCOP (Coat Protein (coatomer) gamma)
- Pvf1 (PDGF- and VEGF-related factor 1)
- rib (ribbon)
- Dad (Daughters against dpp)
- robo1 (roundabout 1)
- ttk (tramtrack)
- Hph (HIF prolyl hydroxylase)
- Raf (Raf oncogene)
- Pvr (PDGF- and VEGF-receptor related)
- Dsor1 (Downstream of raf1)
- Mmp1 (Matrix metalloproteinase 1)
- put (punt)
- knk (knickkopf)
- Ptp4E (Protein tyrosine phosphatase 4E)
- thr (three rows)
- Rheb (Ras homolog enriched in brain)
- kkv (krotzkopf verkehrt)
- pbl (pebble)
- pnt (pointed)
- rl (rolled)
- Vha26 (Vacuolar H[+]-ATPase 26kD subunit)
- ct (cut)
- tau (tau)
- shn (schnurri)
- crn (crooked neck)
- bnl (branchless)
- aPKC (atypical protein kinase C)
- Lam (Lamin)
- Moe (Moesin)
- sty (sprouty)
- spi (spitz)
- shot (short stop)
- trh (trachealess)
- baz (bazooka)
- dysf (dysfusion)
- Rho1 (Rho1)
- arm (armadillo)
- TSG101 (Tumor susceptibility gene 101)
- odd (odd skipped)
- raw (raw)
- cad (caudal)
- par-6 (par-6)
- Spn43Aa (Serpin 43Aa)
- fkh (fork head)
- CCT3 (Chaperonin containing TCP1 subunit 3)
- svp (seven up)
- pyd (polychaetoid)
- Ras85D (Ras oncogene at 85D)
- Vha13 (Vacuolar H[+] ATPase 13kD subunit)
- rhea (rhea)
- form3 (formin 3)
- twi (twist)
- pim (pimples)
- caps (capricious)
- VhaAC39-2 (Vacuolar H[+] ATPase AC39 subunit 2)
- trn (tartan)
- ed (echinoid)
- Cdc42 (Cell division cycle 42)
- VhaAC39-1 (Vacuolar H[+] ATPase AC39 subunit 1)
- dnd (dead end)
- btl (breathless)
- EcR (Ecdysone receptor)
- Gyc76C (Guanylyl cyclase at 76C)
- N (Notch)
- Sec5 (Secretory 5)
- stac (staccato)
- byn (brachyenteron)
- seq (sequoia)
- CG14933 (uncharacterized protein)
- Nsf2 (N-ethylmaleimide-sensitive factor 2)
- Zyx (Zyxin)
- wg (wingless)
- Zpr1 (Zpr1)
- LanB1 (LanB1)
- shg (shotgun)
- ecd (ecdysoneless)
- SPARC (Secreted protein, acidic, cysteine-rich)
- dpp (decapentaplegic)
- cv-c (crossveinless c)
- Kr (Kruppel)
